Organism: Mus musculus
Source: miEAA, GO Annotations indirect mature

microRNAs (29):
mmu-miR-466i-3p, mmu-miR-206-3p, mmu-miR-17-5p, mmu-miR-9-5p, mmu-miR-692, mmu-miR-301b-3p, mmu-miR-15a-5p, mmu-miR-106b-5p, mmu-miR-155-3p, mmu-miR-466m-3p, mmu-miR-20a-5p, mmu-miR-24-3p, mmu-miR-466f-3p, mmu-miR-1960, mmu-miR-362-3p, mmu-let-7b-5p, mmu-miR-466o-3p, mmu-miR-329-3p, mmu-miR-26a-5p, mmu-miR-93-5p, mmu-miR-106a-5p, mmu-miR-669f-3p, mmu-miR-5101, mmu-miR-3065-5p, mmu-miR-19b-3p,
mmu-miR-140-5p, mmu-miR-223-3p, mmu-miR-128-3p, mmu-miR-20b-5p

microRNA set: proteasome binding (GO:0070628)
